# microvesicle

Organism: Homo sapiens
Source: Gene Ontology annotations
Aspect: cellular component
Evidence codes: IDA direct assay; IEA electronic annotation

An extracellular vesicle released from the plasma membrane and ranging in size from about 100 nm to 1000 nm.

Genes annotated directly (5):
- SYT4 (synaptotagmin 4): located in, IEA
- MIR31 (microRNA 31): located in, IDA (produced by mesenchymal stem cell of adipose tissue) PMID:26933040
- DEFB106A (defensin beta 106A): located in, IDA PMID:23938203
- DEFB1 (defensin beta 1): located in, IDA PMID:23938203
- SLC30A3 (solute carrier family 30 member 3): is active in, IEA | located in, IDA PMID:19521526

Genes annotated directly: is active in, IEA (5):
AP3B1, AP3D1, BLOC1S5, BLOC1S6, SNAPIN

Complexes and other annotated entities (1):
- ZNT3 proton-coupled zinc antiporter homodimer: located in, IDA PMID:19521526

Further genes annotated to more specific terms (1):
- PPFIA3 (PPFI scaffold protein A3)

Identifier: GO:1990742
Synonyms: ectosome; extracellular microvesicle
Parent terms: is a extracellular vesicle
Child terms with annotated genes: epididymosome (1)
